Gene set: PMC2901551__F1
Species: Homo sapiens
Database: Harmonizome dataset PFOCR Pathway Figure Associations 2024
Description: mTOR signal pathway (Pathway Figure Optical Character Recognition, )
Study: PMC2901551
Link: https://pfocr.wikipathways.org/figures/PMC2901551__F1.html
Set type: pathway
Association: protein-pathway associations extracted from figures in published literature
Measurement: association by literature curation

Genes (12):
MLST8, RICTOR, PDK1, PRR5L, PRR5, RHEB, TSC1, PTEN, IRS1, TSC2, MTOR, DEPTOR
